Gene set: ikkbeta
Species: Homo sapiens
Database: Harmonizome dataset GeneRIF Biological Term Annotations
Set type: biological term
Association: gene-biological term associations from literature-supported statements describing functions of genes
Measurement: association by literature curation

Genes (73):
- AKAP13 (A-kinase anchoring protein 13)
- AKT1 (AKT serine/threonine kinase 1)
- APOE (apolipoprotein E)
- CARD11 (caspase recruitment domain family member 11)
- CAV1 (caveolin 1)
- CCND1 (cyclin D1)
- CDKN1A (cyclin dependent kinase inhibitor 1A)
- CDKN2A (cyclin dependent kinase inhibitor 2A)
- CDKN3 (cyclin dependent kinase inhibitor 3)
- CFLAR (CASP8 and FADD like apoptosis regulator)
- CHUK (component of inhibitor of nuclear factor kappa B kinase complex)
- CSF2RA (colony stimulating factor 2 receptor subunit alpha)
- CXCL8 (C-X-C motif chemokine ligand 8)
- CYBB (cytochrome b-245 beta chain)
- DOK1 (docking protein 1)
- EGLN2 (egl-9 family hypoxia inducible factor 2)
- EGR1 (early growth response 1)
- EP300 (EP300 lysine acetyltransferase)
- HIF1A (hypoxia inducible factor 1 subunit alpha)
- HTT (huntingtin)
- ICAM1 (intercellular adhesion molecule 1)
- IKBKB (inhibitor of nuclear factor kappa B kinase subunit beta)
- IKBKE (inhibitor of nuclear factor kappa B kinase subunit epsilon)
- IKBKG (inhibitor of nuclear factor kappa B kinase regulatory subunit gamma)
- IL1A (interleukin 1 alpha)
- IL1B (interleukin 1 beta)
- IRAK1 (interleukin 1 receptor associated kinase 1)
- IRAK4 (interleukin 1 receptor associated kinase 4)
- IRS1 (insulin receptor substrate 1)
- JUN (Jun proto-oncogene, AP-1 transcription factor subunit)
- KEAP1 (kelch like ECH associated protein 1)
- LTF (lactotransferrin)
- MAP3K7 (mitogen-activated protein kinase kinase kinase 7)
- MAP3K8 (mitogen-activated protein kinase kinase kinase 8)
- MAPK3 (mitogen-activated protein kinase 3)
- MAPK8 (mitogen-activated protein kinase 8)
- MIR199A1 (microRNA 199a-1)
- MIR199A2 (microRNA 199a-2)
- MTOR (mechanistic target of rapamycin kinase)
- MUC1 (mucin 1, cell surface associated)
- MUC5AC (mucin 5AC, oligomeric mucus/gel-forming)
- NAA10 (N-alpha-acetyltransferase 10, NatA catalytic subunit)
- NFKB1 (nuclear factor kappa B subunit 1)
- NFKBIA (NFKB inhibitor alpha)
- NFKBIB (NFKB inhibitor beta)
- NKX3-2 (NK3 homeobox 2)
- NLK (nemo like kinase)
- NOS3 (nitric oxide synthase 3)
- PDGFA (platelet derived growth factor subunit A)
- PDPK1 (3-phosphoinositide dependent protein kinase 1)
- PLAU (plasminogen activator, urokinase)
- PPM1M (protein phosphatase, Mg2+/Mn2+ dependent 1M)
- PPP2R2B (protein phosphatase 2 regulatory subunit Bbeta)
- PRKCZ (protein kinase C zeta)
- PTGS2 (prostaglandin-endoperoxide synthase 2)
- RELA (RELA proto-oncogene, NF-kB subunit)
- RHOA (ras homolog family member A)
- ROCK1 (Rho associated coiled-coil containing protein kinase 1)
- SERPINB5 (serpin family B member 5)
- SLC2A1 (solute carrier family 2 member 1)
- TAF9 (TATA-box binding protein associated factor 9)
- TBK1 (TANK binding kinase 1)
- TGFB1 (transforming growth factor beta 1)
- TNF (tumor necrosis factor)
- TNFRSF11A (TNF receptor superfamily member 11a)
- TP53 (tumor protein p53)
- TP63 (tumor protein p63)
- TP73 (tumor protein p73)
- TRA (T cell receptor alpha locus)
- TRAF2 (TNF receptor associated factor 2)
- TRIM21 (tripartite motif containing 21)
- VDR (vitamin D receptor)
- VEGFA (vascular endothelial growth factor A)
